# fructose metabolic process

Organism: Dictyostelium discoideum
Source: Gene Ontology annotations
Aspect: biological process
Evidence codes: IBA biological aspect of ancestor; IDA direct assay; ISS sequence or structural similarity

The chemical reactions and pathways involving fructose, the ketohexose arabino-2-hexulose. Fructose exists in a open chain form or as a ring compound. D-fructose is the sweetest of the sugars and is found free in a large number of fruits and honey.

Genes annotated directly (3):
- DDB_G0292440 (carbohydrate/purine kinase domain-containing protein): involved in, IBA
- fba (fructose 1,6-bisphosphate aldolase): acts upstream of or within, ISS
- fbp (D-fructose-1,6-bisphosphate 1-phosphohydrolase): involved in, IDA PMID:4308724

Identifier: GO:0006000
Synonyms: fructose metabolism
Parent terms: is a hexose metabolic process
